GABA-B_receptor_II_signaling
Rattus norvegicus, PANTHER Pathway, Enrichment Map gene sets

Identifier: P05731
Note: members projected from human orthologs

Genes (31):
- Gnao1 (G protein subunit alpha o1)
- Gnai3 (G protein subunit alpha i3)
- Gngt2 (G protein subunit gamma transducin 2)
- Cacna1b (calcium voltage-gated channel subunit alpha1 B)
- Gnb1 (G protein subunit beta 1)
- Adcy7 (adenylate cyclase 7)
- Adcy8 (adenylate cyclase 8)
- Cacna1a (calcium voltage-gated channel subunit alpha1 A)
- Kcnj3 (potassium inwardly-rectifying channel, subfamily J, member 3)
- Adcy6 (adenylate cyclase 6)
- Adcy1 (adenylate cyclase 1)
- Gnai1 (G protein subunit alpha i1)
- Adcy5 (adenylate cyclase 5)
- Adcy2 (adenylate cyclase 2)
- Gng3 (G protein subunit gamma 3)
- Prkar2a (protein kinase cAMP-dependent type II regulatory subunit alpha)
- Gnb2 (G protein subunit beta 2)
- Gabbr1 (gamma-aminobutyric acid type B receptor subunit 1)
- Gnb3 (G protein subunit beta 3)
- Cacna1g (calcium voltage-gated channel subunit alpha1 G)
- Gng8 (G protein subunit gamma 8)
- Adcy4 (adenylate cyclase 4)
- Gabbr2 (gamma-aminobutyric acid type B receptor subunit 2)
- Prkacb (protein kinase cAMP-activated catalytic subunit beta)
- Gng7 (G protein subunit gamma 7)
- Prkar2b (protein kinase cAMP-dependent type II regulatory subunit beta)
- Gng11 (G protein subunit gamma 11)
- Prkar1b (protein kinase cAMP-dependent type I regulatory subunit beta)
- Gnb4 (G protein subunit beta 4)
- Gng5 (G protein subunit gamma 5)
- Prkaca (protein kinase cAMP-activated catalytic subunit alpha)
